T1 beard
Drosophila melanogaster, FlyBase phenotype annotations (phenotypic class, or the anatomical structure affected)

Cluster of fine denticles found at the posterior edge of the ventral surface of the larval prothoracic (T1) segment.

Identifier: FBbt:00002743
Parent terms: is a cuticular specialization; part of larval prothoracic segment

Genes whose perturbation gives this phenotype (7):
- pb (proboscipedia): pb<hs.PP> PMID:10322642; pb<hs.PP> PMID:9362475
- Antp::Scr: Antp::Scr<ASHC.hs> (ectopic, heat sensitive) PMID:7900989; Antp::Scr<G17.hs> (ectopic) PMID:8101003; Antp::Scr<ASH.hs> (ectopic, heat sensitive) PMID:7900989; 1 more
- Antp (Antennapedia): Antp<unspecified> PMID:15823536
- Abd-B::Dfd: Abd-B::Dfd<HD.hs> (ectopic, heat sensitive) PMID:8625844; Abd-B::Dfd<ΔA.hs> (ectopic, heat sensitive) PMID:8625844
- nkd (naked cuticle): nkd<89E> PMID:9012529
- Scr (Sex combs reduced): Scr<hs.PP> (ectopic) PMID:10322642; Scr<hs.PP> (ectopic) PMID:9362475; Scr<11> PMID:19293143; 3 more
- Abd-B (Abdominal B): Abd-B<m.hs> PMID:8105875; Abd-B<r.hs> PMID:8105875
